# regulation of sodium ion transport

Organism: Gallus gallus
Source: Gene Ontology annotations
Aspect: biological process
Evidence codes: IBA biological aspect of ancestor; IEA electronic annotation

Any process that modulates the frequency, rate or extent of the directed movement of sodium ions (Na+) into, out of or within a cell, or between cells, by means of some agent such as a transporter or pore.

Genes annotated directly (5):
- NKAIN2 (Na+/K+ transporting ATPase interacting 2): involved in, IEA
- NKAIN1 (Na+/K+ transporting ATPase interacting 1): involved in, IBA; IEA
- NKAIN3 (Na+/K+ transporting ATPase interacting 3): involved in, IBA; IEA
- YWHAH (tyrosine 3-monooxygenase/tryptophan 5-monooxygenase activation protein eta): involved in, IEA
- NKAIN4 (Na+/K+ transporting ATPase interacting 4): involved in, IEA

Further genes annotated to more specific terms (23):
- WNK2 (WNK lysine deficient protein kinase 2)
- NKX2-5 (NK2 homeobox 5)
- GPD1L (glycerol-3-phosphate dehydrogenase 1 like)
- WNK4 (WNK lysine deficient protein kinase 4)
- A0A8V1A1B4
- CHP1 (calcineurin like EF-hand protein 1)
- COMMD1 (copper metabolism domain containing 1)
- SNTA1 (syntrophin alpha 1)
- PCSK9 (proprotein convertase subtilisin/kexin type 9)
- AHCYL1 (adenosylhomocysteinase like 1)
- PTPN3 (protein tyrosine phosphatase, non-receptor type 3)
- NEDD4 (NEDD4 E3 ubiquitin protein ligase)
- ATP1B3 (ATPase Na+/K+ transporting subunit beta 3)
- STK39 (serine/threonine kinase 39)
- DMD (dystrophin)
- CAV3 (caveolin 3)
- WNK1 (WNK lysine deficient protein kinase 1)
- SCN4B (sodium voltage-gated channel beta subunit 4)
- OSR1 (odd-skipped related transciption factor 1)
- TESC (tescalcin)
- ATP1B1 (ATPase Na+/K+ transporting subunit beta 1)
- FXYD6 (FXYD domain containing ion transport regulator 6)
- NEDD4L (NEDD4 like E3 ubiquitin protein ligase)

Identifier: GO:0002028
Synonyms: regulation of Na+ transport; regulation of sodium transport
Parent terms: is a regulation of metal ion transport
Regulates: regulates sodium ion transport
Child terms with annotated genes: positive regulation of sodium ion transport (10); negative regulation of sodium ion transport (9); regulation of sodium ion transmembrane transport (14)
